PHOX2B (paired like homeobox 2B)
Homo sapiens, ChEA3 tissue library, endocrine glands

Content: genes co-expressed with the factor in samples of this tissue

Co-expressed genes (300):
SEZ6L, SORCS3, SLC6A2, STMN4, HAND1, PIRT, NSG2, ST8SIA3, INSM1, FAM163B, CNTN1, SLC18A1, DBH, CHGB, EPB41L1, DDC, DGKK, VAT1L, GK, GNG3, CHRNA3, CYP11B2, ADGRA1, CYP21A2, PENK,
SHISA7, RIT2, RP1-20N18.4, SH3BP5, NGB, SLC23A2, MRAP2, PPP1R17, NEUROD4, AADAC, NKAIN1, ALPL, HOXC10, NR5A1, GRAMD1B, FADS2, PHOX2A, LRRTM3, CACNA1E, SLC1A4, HSD3B2, PNMT, ROBO1, COL6A4P1, ZNF275,
ALDH3A2, ALDOC, ASTN1, NPTX1, NEFM, HSD3BP2, GRIA2, FNDC9, CYP11B1, ATPAF1, PTPRH, SCAP, CCDC177, ST3GAL4, PRKACA, PAK5, FBH1, CALY, SLC47A1, CCN4, PPFIA2, PON1, CYP21A1P, HSD3BP1, SFRP5,
CIMIP2B, MYZAP, SLC10A4, MARCHF11, VSTM2A, FEV, CYP11A1, KIF1A, AS3MT, URGCP, RP11-537H15.4, KCNJ9, STAR, HAND2, KCNQ2, STMN2, TBX20, KCNK9, HSPD1, MAPK4, SLC16A2, ATP4A, ELAVL4, TSHZ2, EHD3,
ELOVL5, CACNG3, FAIM2, CRLS1, LRRC55, MRAS, HAO2, AHSG, PSD, FRMD5, KCNN2, KCNK3, SCARB1, AC000041.10, RPP25, SERPINA11, DNER, TMEM114, CYP19A1, FBXL7, ABCB1, KLF14, RAB3C, HMGCS1, SLC38A11,
DGKG, INSM2, FDX1, CACNA1H, TH, PGAM3P, CRP, AKR1B1, GKN1, EXOC3L1, CYB5B, DHCR24, CPA2, KCNJ5, RP4-608O15.3, UNC5A, ABCG5, HMX1, SYN1, EIF3KP1, SOAT1, LONP1, CLVS2, RBMS1P1, SLC46A1,
QPCT, C11orf86, TMEM63C, ALAS1, FAM114A1, FBXW10B, RPL23AP8, RFX6, AQP2, HIGD1C, MC2R, CES5A, RP11-259P6.3, HMGB1P44, SPRR2A, ALKAL2, MT2P1, EDDM3B, SLC51B, RP11-618N24.1, GAGE2A, OR5AK1P, RPL23AP6, RP11-126O22.10, RP11-107C16.2,
RP11-507K13.6, RP3-509I19.1, RPL17P1, AC105399.2, HSPE1P1, PLB1, PCMTD1P1, PGBD4P8, CTD-2347I17.1, ATP5MGP5, GAGE12F, GAGE12G, PTP4A1P4, RP11-61G24.1, BARHL1, AC254788.1, LSP1, SINHCAFP2, RAC1P3, TRAF6P1, GAGE13, OR13G1, DYNLL1P6, RP11-256G5.1, NDUFB9P2,
SUB1P3, APCS, RP11-534L6.3, GOLGA6L11P, RPL31P63, MAP3K15, RPL38P4, RP11-323I15.3, RP11-269C4.1, RP11-23F23.3, RP11-53I6.1, RPF2P1, GAGE2E, RP11-216N21.2, RP11-283C24.2, RPL11P5, RP11-244N20.7, GRIK1, KB-1562D12.3, PPP2R1A, MT1HL1, SOAT2, ARPC3P2, GALM, CTD-2265D6.2,
KCTD9P1, LGALS7, CTD-2014N11.1, PPIAP3, RBBP7, NPBWR2, CTC-260E6.9, MT1B, SLC39A5, RP11-241F15.7, SDC3, NAT2, KRTAP3-1, C14orf132, LHX5, CLEC18B, HSPB6, LILRB3, SCG2, SPRR2D, RP11-157L10.1, AC092642.1, RP11-671E7.1, CRYBA2, TPSG1,
RUNDC3B, RP11-460G11.2, PEG3, SAMD7, FAM220BP, RP11-476M19.1, AC072061.2, RPL23AP80, ACRV1, NDUFAF4P3, FABP6, RP11-768G7.1, RP11-815D16.1, ADGRL3, EFHB, CYP17A1, ADCYAP1R1, VILL, ALPK3, FOXN4, RPL31P33, GNS, RP11-411G2.1, NPTX2, NRK,
PLBD2, SLC16A9, NDRG4, RP3-415N12.1, FAM220CP, MT1H, PAPSS2, FGG, CALR4P, RPS15AP38, HSD3B1, HOXB6, RP11-1113L8.2, PRRT1, WHRN, C1RL, PRTN3, HMGB3P31, FAHD2CP, COL15A1, NPY, ASB4, SNRPCP20, TMEM97, XYLT1
